Organism: Homo sapiens
Source: Enrichr library ClinVar 2025
Set type: genes associated with a disease
Resource: https://www.ncbi.nlm.nih.gov/clinvar/

Genes (15):
- ABCB1 (ATP binding cassette subfamily B member 1)
- ATG16L1 (autophagy related 16 like 1)
- CARD8 (caspase recruitment domain family member 8)
- ERCC2 (ERCC excision repair 2, TFIIH core complex helicase subunit)
- IL10 (interleukin 10)
- IL10RA (interleukin 10 receptor subunit alpha)
- IL10RB (interleukin 10 receptor subunit beta)
- IL23R (interleukin 23 receptor)
- IRGM (immunity related GTPase M)
- KRT8 (keratin 8)
- MYO5B (myosin VB)
- NOD2 (nucleotide binding oligomerization domain containing 2)
- PRKCQ (protein kinase C theta)
- SLC39A8 (solute carrier family 39 member 8)
- TGFB1 (transforming growth factor beta 1)

Set: INFLAMMATORY BOWEL DISEASE
